nucleotide biosynthetic process
Dictyostelium discoideum, Gene Ontology annotations

The chemical reactions and pathways resulting in the formation of nucleotides, any nucleoside that is esterified with (ortho)phosphate or an oligophosphate at any hydroxyl group on the glycose moiety; may be mono-, di- or triphosphate; this definition includes cyclic-nucleotides (nucleoside cyclic phosphates).

Identifier: GO:0009165
Synonyms: nucleotide anabolism; nucleotide biosynthesis; nucleotide formation; nucleotide synthesis
Parent terms: is a nucleotide metabolic process; is a nucleoside phosphate biosynthetic process
Child terms with annotated genes: purine nucleotide biosynthetic process (48); pyrimidine nucleotide biosynthetic process (19); cyclic nucleotide biosynthetic process (6); ribonucleotide biosynthetic process (45); 2'-deoxyribonucleotide biosynthetic process (9); pyridine nucleotide biosynthetic process (9); nucleotide salvage (14); flavin adenine dinucleotide biosynthetic process (1)
Aspect: biological process
Evidence codes: IBA biological aspect of ancestor; IEA electronic annotation

Genes annotated directly (4):
- DDB_G0286085 (hypothetical protein): involved in, IBA
- prsC (phosphoribosyl pyrophosphate synthetase): involved in, IEA
- prsA (phosphoribosyl pyrophosphate synthetase): involved in, IEA
- prsB (phosphoribosyl pyrophosphate synthetase): involved in, IEA

Further genes annotated to more specific terms (63):
ndkC-2 DDB_G0293580 DDB_G0272224 atp1 purL purH guaA uprt pyr56 DDB_G0283015 atp5D pyr1-3 qprt adkA ctps purN purD gmkA aprt nadsyn1 acrA DDB_G0268194 amdA gcA udkB
kynu snfA thyA udkD thyB atp5C1 haao acgA atp5b atp5O dtymk udkC adk naprt kmo dak pyr4 sgcA ndkC-1 DDB_G0292442 DDB_G0282955 ndkM udkA pyrK DDB_G0288757
atp6 DDB_G0287985 purB purA atp9 guaB acaA atp5e dut purF DDB_G0268360 hprT purC/E
